Organism: Homo sapiens
Source: Enrichr library Rummagene signatures
Set type: gene sets mined from supplementary tables of open-access papers
Resource: https://rummagene.com/

Labelled down (525):
AAK1, ABCA7, ABCF3, ABCG1, ABHD17B, ACIN1, ACTN1, ADNP2, ADPRS, AFF4, AHCTF1, AKAP8, ALG13, ANKHD1, ANKHD1-EIF4EBP3, ANKRD12, AP1G1, ARFGAP1, ARHGEF18, ARHGEF7, ARID1B, ARID4B, ARID5A, ARIH1, ARRDC2,
ASB8, ASXL1, ATG16L1, ATG4D, ATG9A, ATP2B1, ATXN1L, ATXN7, B4GALT1, BACH2, BAG3, BAZ2A, BBX, BCL11B, BCL3, BCL9L, BCLAF1, BMAL1, BNIP3L, BPTF, BRD1, BRD4, BTG2, CAMK2D, CBX4,
CCDC88C, CCNH, CCNL1, CCNL2, CCNT1, CCNT2, CCR4, CCR7, CD28, CD5, CD83, CDK11A, CDK11B, CDK12, CDK16, CDK17, CDKN1A, CDKN1B, CDR2, CEBPZ, CELF1, CELF2, CEMIP2, CERK, CFD,
CHD1, CHD2, CHERP, CIRSR, CKAP4, CLASRP, CLK1, CLK3, CLK4, CNOT6L, COG1, COG3, COQ8A, CORO7, CREBBP, CREM, CRNKL1, CRY2, CRYBG1, CSGALNACT1, CSGALNACT2, CSNK1D, CTC1, CTDSPL2, CTNNB1,
CUL2, CUL5, CXCR3, CXCR4, CYTH1, DBF4, DCTN4, DCTN6, DDIT3, DDX3X, DDX47, DDX56, DDX6, DENND6A, DGKD, DHRS3, DHX15, DHX36, DHX38, DHX8, DIS3, DIS3L2, DMTF1, DNAJB1, DNAJB6,
DOCK10, DPH1, DUS3L, DUSP11, DYNLT1, EEIG1, EIF1B, EIF2AK3, EIF5, ELF1, EML4, ERCC5, ETF1, EZR, FAM177A1, FAM193A, FAM76B, FASN, FASTKD5, FBXL3, FBXO3, FBXO33, FBXO34, FCER1A, FHIP2B,
FNBP4, FOSL2, FOXK1, FOXP1, FRAT1, FRYL, FTH1, FURIN, FZR1, G3BP2, GABARAPL1, GABARAPL3, GADD45A, GADD45B, GET4, GIGYF2, GLUL, GMEB2, GOLT1B, GOSR1, GPCPD1, GPR132, GPR18, GPR183, GRAMD1A,
GSPT1, GTF2B, GTF3C1, HAUS3, HBP1, HECTD1, HIF1A, HIP1R, HIPK1, HIVEP1, HLA-DQA1, HLA-DQA2, HLA-DQB1, HLA-DQB2, HLA-DRA, HNRNPH1, HSPA13, HSPA9, ICOS, IFNGR1, IFRD1, IKZF5, IP6K1, IQSEC1, IREB2,
IRF2BP2, IRS2, ISCA1, IST1, ITGA5, ITPKB, JADE1, JMJD1C, JMJD6, JOSD1, JUN, JUND, KANSL2, KAT6A, KBTBD2, KCNQ1, KCTD5, KDM2A, KDM3A, KDM3B, KDM6A, KDM6B, KHNYN, KLF16, KLF3,
KLHDC2, KLHL24, KMT2D, KMT2E, KRT1, LAMTOR3, LEPROTL1, LFNG, LIMK2, LMBR1L, LPIN1, LRIG1, LRRC37A, LRRC37A2, LRRC37A3, LRRC37B, LUC7L, LYPD3, MAFK, MAML2, MAP2K7, MAP3K14, MAP4K4, MAPK8IP3, MAU2,
MBIP, MED13L, MED17, MED6, MEF2D, MEPCE, METRNL, METTL16, MGAT5, MIDEAS, MIDN, MPHOSPH10, MPP7, MTERF4, MTFP1, MTMR6, MUTYH, MXI1, MYO15B, NAA16, NAMPT, NAXD, NCOA5, NCOR2, NDEL1,
NDST2, NECAP1, NFE2L2, NFKB1, NFKB2, NFKBIZ, NFRKB, NGDN, NINJ1, NIPBL, NLRP1, NOL11, NOL4L, NR1D2, NR2C2, NR3C1, NR4A1, NR4A2, NRBF2, NUP153, NUP54, NXF1, OGA, OSBP, OSER1,
P2RY10, PAFAH1B2, PAG1, PAN3, PASK, PDCD4, PDE4B, PDE4D, PDP1, PELI1, PER1, PFKFB3, PGRMC2, PHF12, PHF3, PHRF1, PIK3CA, PIK3CD, PIK3IP1, PIK3R1, PIM3, PIP4P1, PKD1, PLA2G6, PLCD1,
PLEKHA2, PLK3, PNPLA8, POLR3E, PPAN, PPAN-P2RY11, PPARD, PPM1A, PPP1CB, PPP1R16B, PPP4R3A, PRDM2, PRP4K, PRPF38B, PRRC2C, PTGER4, PTP4A1, PWP2, QRICH1, R3HDM2, RAB11FIP4, RAB21, RAB30, RAB8B, RAE1,
RANBP2, RANGAP1, RAPGEF6, RB1CC1, RBBP6, RBM12, RBM25, RBM38, RBM39, RBM5, RELA, RERE, REXO1, RFC1, RGCC, RGS1, RGS2, RNF125, RNF19A, RNF25, RNF4, RNF44, RNMT, RORA, RPS26,
RPS26P11, RRN3, RRN3P2, RSRC2, S100B, S1PR1, SAFB2, SAMSN1, SART3, SBNO2, SC5D, SCAF8, SDCBP, SDE2, SEC14L2, SECISBP2L, SELENOK, SELENOO, SEMA4D, SERINC1, SERINC5, SESN1, SESN3, SETD1B, SETD5,
SF1, SFPQ, SFXN1, SGSH, SGTB, SIAH2, SIK1, SIK3, SIRAL2, SIRT1, SKI, SLA, SLC12A6, SLC16A3, SLC20A1, SLC2A14, SLC2A3, SLC38A2, SLC5A6, SLC7A5, SMAD4, SMAD7, SMAP2, SMNDC1, SMPD4,
SNN, SNRK, SPEN, SPTBN1, SPTY2D1, SQSTM1, SREBF1, SRGN, SRRM1, SRRM2, SRSF2, SRSF6, STAT3, SUPV3L1, SYAP1, TAMALIN, TBC1D10A, TBC1D15, TCP11L2, TENT4B, TENT5C, TFIP11, TGFBR2, TGIF1, TGIF2,
THAP7, THRA, THRAP3, THUMPD1, TIAM1, TIMM10B, TIPARP, TLE3, TLK2, TM2D3, TMEM131L, TMEM204, TMEM245, TMEM63A, TNFAIP3, TNFRSF10A, TNFRSF10B, TNFRSF10C, TNFRSF10D, TNFRSF25, TNIK, TNRC18, TOE1, TOR1AIP1, TP53BP2,
TPCN1, TRAF1, TRAPPC14, TRIM13, TRMO, TRMU, TSHZ1, TUBA4A, TUBGCP6, TUT4, UBE2B, UBE2H, UHRF2, UPF1, USP11, USP20, USP3, USP36, VIRMA, VPS37B, WDR20, WDR33, WDR43, WDR48, WDR74,
WHAMM, XAB2, YJU2B, YLPM1, YPEL5, YWHAG, ZBTB17, ZBTB18, ZBTB7A, ZC3H12A, ZC3H12D, ZC3H13, ZC3H7A, ZFP36, ZFYVE27, ZNF274, ZNF276, ZNF3, ZNF317, ZNF362, ZNF395, ZNF644, ZNF830, ZSCAN18, ZSCAN25

Gene list: PMC4636226-pone.0141171.s004.xls-Genes Down mRNA-Unnamed 23
Study: PMC4636226
